# Parkinson's disease

Organism: Rattus norvegicus
Source: Rat Genome Database disease ontology annotations
Evidence codes: IDA direct assay; IEP expression pattern; IMP mutant phenotype; ISO sequence orthology; ISS sequence or structural similarity

A synucleinopathy that has material basis in degeneration of the central nervous system that often impairs motor skills, speech, and other functions.

Genes annotated directly (241):
- A2m: ISO from GAD PMID:15118671 | onset, ISO PMID:12133586
- Abcb1a: ISO from CTD PMID:20558393
- Abl1: IEP PMID:24412932; ISO PMID:20823226; ISO PMID:24412932
- Ace: ISO from GAD PMID:15118671
- Ache: ISO PMID:19474411
- Adarb2: ISO from CTD PMID:25475535
- Adh1c: ISO from ClinVar
- Afdn: ISO PMID:23393160
- Agtr1a (angiotensin II receptor, type 1a): ISO PMID:8666063
- Aif1: ISO from CTD PMID:19276553
- Akt1 (AKT serine/threonine kinase 1): ISO PMID:18395980; ISO PMID:19800394
- Aldh2: ISO from CTD PMID:24491970
- Ang: ISO PMID:22190368
- Anxa5: ISO PMID:10584677
- Apaf1: ISO PMID:24835407
- Apoa1: ISO PMID:20085559
- Apoe: ISO PMID:21907175
- Arpc3: treatment, IDA PMID:20713051
- Atm: ISO PMID:20502937
- Atp13a2: ISO from CTD PMID:23628791; ISO PMID:26223426
- Atxn2: ISO from ClinVar
- Axin2: ameliorates, IMP PMID:31078578
- B2m (beta-2 microglobulin): ISO PMID:7605592
- Bag5: ISO from CTD PMID:28348719
- Bdnf: ISO PMID:10208589; ISO from GAD PMID:15118671; ISO from CTD PMID:19276553
- Bsn: ISO from ClinVar PMID:25741868
- Bst1: ISO from CTD PMID:19915576
- Casp3: treatment, ISO PMID:16505307
- Casp9: ISO PMID:16505307
- Cast: ISO PMID:10722997; ISO PMID:20127884
- Cck: ISO PMID:10668930
- Ccn2: IEP PMID:19463894
- Ceacam6 (CEA cell adhesion molecule 6): ISO from CTD PMID:25475535
- Chrnb3: susceptibility, ISO PMID:24731518
- Cntnap2: ISO from CTD PMID:25475535
- Col19a1: ISO from CTD PMID:25475535
- Cp (ceruloplasmin): ISO from CTD PMID:19159062
- Creb1 (cAMP responsive element binding protein 1): ISO PMID:25583483
- Crh: ISO PMID:3502064
- Cripto: treatment, ISO PMID:20641036
- Crp: ISO PMID:22426659
- Cyp1a1: susceptibility, ISO PMID:8872868
- Cyp2d4: ISO from CTD PMID:14991823
- Cyp2e1: ISO from CTD PMID:16510128
- Dbh: ISO PMID:19276553 | susceptibility, ISO PMID:14991826
- Dbn1: treatment, IEP PMID:23241013
- Ddc: IEP PMID:15935614; IMP PMID:12703659; ISO from CTD PMID:11445284; 1 more
- Ddit4: ISO from CTD PMID:17005863
- Ddr2: treatment, ISO PMID:28863860
- Dlg1: IEP PMID:15703272
- Dlg4: IEP PMID:15703272
- Dnajc13: ISO PMID:25701813
- Dnajc6: ISO PMID:25639775
- Dnm1l: ISO from CTD PMID:28215578
- Draxin: ISO from CTD PMID:25475535
- Drd1: IEP PMID:16365282; ISO from CTD PMID:8558425 | treatment, IDA PMID:23041629
- Drd2: IEP PMID:18289173; ISO from CTD PMID:8558425; ISS from MouseDO
- Drd3: ISO PMID:10495037 | severity, ISO PMID:8618685
- Drd5: ISO PMID:10495037
- Edn1: ISO from CTD PMID:19276553
- Egf: disease progression, ISO PMID:21520231
- Egfr (epidermal growth factor receptor): ISO PMID:15857400
- Eif2ak2: ISO PMID:15567511
- En1: ISO PMID:19345444; ISS from MouseDO
- Eno2: ISO from CTD PMID:30236862
- Ephx1 (epoxide hydrolase 1): ISO PMID:10720475
- Epo: treatment, ISO PMID:19727138
- Erbb2: ISO PMID:15857400
- Esr2: onset, ISO PMID:15219649
- Fas: ISO PMID:11054182
- Faslg: IEP PMID:17959308; ISO PMID:11054182
- Fbp1: ISO from CTD PMID:18353766
- Fbxo7: ISO PMID:26223426
- Fcer2: ISO from CTD PMID:25475535
- Fez1: IEP PMID:23888906
- Fgb: ISO from CTD PMID:23233872
- Gak: ISO from CTD PMID:20711177
- Gba1: ISO from ClinVar PMID:10079102; ISO from ClinVar PMID:10649495; ISO from CTD PMID:20947659; 5 more | onset, ISO PMID:20528910
- Gdf5: IEP PMID:24373993 | treatment, ISO PMID:22436046
- Gdnf: ISO from CTD PMID:11031079; ISO PMID:16644101
- Gfap: ISO from CTD PMID:19276553
- Gjc2: treatment, IEP PMID:21561882
- Gopc: disease progression, IEP PMID:33571554 | exacerbates, IMP PMID:33571554
- Gpr37: ISO PMID:14991825
- Grk2: IEP PMID:17996024
- Grk3: IEP PMID:17996024
- Grk5: IEP PMID:17996024; ISO PMID:17125886
- Grk6: IEP PMID:17996024; ISO PMID:22090514
- Grm5: disease progression, IEP PMID:33571554
- Grn: ISO PMID:23398167
- Gsk3b (glycogen synthase kinase 3 beta): treatment, IDA PMID:23094836
- Gsta4: ISO from CTD PMID:16510128; ISO PMID:20964710
- Gstm1: ISO from CTD PMID:17449559 | onset, ISO PMID:10720475 | susceptibility, ISO PMID:17403576
- Gsto1: onset, ISO PMID:14570706 | susceptibility, ISO PMID:17194543
- Gsto2: onset, ISO PMID:14570706 | susceptibility, ISO PMID:17194543
- Gstp1: ISO from CTD PMID:17190945; ISO PMID:9802272
- Gstt1: ISO PMID:10953187
- Hbb-b1: ISO PMID:24333691
- Hbg1: ISO from CTD PMID:25475535
- Hcn3: IEP PMID:19320057
- Hfe: ISO from CTD PMID:16824219
- Hgf: ISO from CTD PMID:16791285
- Hmgcr: ISO PMID:18184918
- Hmox1: ISO from CTD PMID:21318773
- Hnmt: ISO PMID:17985251
- Hsf1: IEP PMID:24296154 | treatment, IDA PMID:24852355
- Hspa1b: ISO from CTD PMID:15585408
- Hspa4 (heat shock protein family A (Hsp70) member 4): IEP PMID:22186119
- Hspa8: IEP PMID:17241115; ISO PMID:18704197; ISO PMID:20697033
- Hspa9 (heat shock protein family A (Hsp70) member 9): ISO from CTD PMID:16565515; ISO PMID:16565515; ISO PMID:19657588; 1 more | disease progression, ISO PMID:18219256
- Hspd1: IEP PMID:23943523
- Htr1a: IMP PMID:20508280
- Htra2: ISO PMID:14534547; ISO PMID:15509788; ISO PMID:15961413; 3 more
- Htt: ISO PMID:26192120
- Igf1r (insulin-like growth factor 1 receptor): IMP PMID:19703168; ISO from CTD PMID:19276553; ISO PMID:19276553
- Igf2: ISO from CTD PMID:19276553; ISO PMID:19276553
- Igf2r: ISO from CTD PMID:19276553
- Il1b: IDA PMID:23159314; ISO PMID:12070246
- Il6 (interleukin 6): ISO from CTD PMID:21318773
- Ins2: ISO from CTD PMID:19276553
- Insr: ISO from CTD PMID:19276553
- Kcnj4: ISO from CTD PMID:18619942
- Klk6: ISO PMID:12928483
- L1cam (L1 cell adhesion molecule): ISO PMID:19995872
- Lep: treatment, IDA PMID:17895242
- Lpcat1: ISO PMID:35108590
- Lrrk2: ISO from ClinVar PMID:15541309; ISO from CTD PMID:17388990; ISO PMID:20669305; 7 more | susceptibility, ISO PMID:21159540
- Mag: ISO from CTD PMID:19276553
- Maoa: ISO from CTD PMID:17449559
- Maob: IEP PMID:17417741; ISO from CTD PMID:21318773; ISO PMID:9129714
- Map2: ISO from CTD PMID:30236862
- Map3k5: ISO from CTD PMID:21815648
- Mapk1: ISO PMID:25583483
- Mapk3: ISO PMID:25583483
- Mapt: ISO from ClinVar PMID:10514099; ISO PMID:18162161; ISO PMID:18785640; 2 more | susceptibility, ISO PMID:22221882
- Mir1: ISO PMID:21295623
- Mir106a: ISO PMID:25553963
- Mir132: ISO PMID:25553963
- Mir155: IEP PMID:32326590
- Mir181c: ISO from CTD PMID:28770951
- Mir19b1: ISO PMID:22003392
- Mir21: IEP PMID:32326590
- Mir210: IEP PMID:32326590
- Mir22: ISO PMID:21295623
- Mir29b1: ISO PMID:22003392
- Mir301a: ISO PMID:22003392
- Mir34b: ISO PMID:21558425
- Mir34c: ISO PMID:21558425
- mt-Atp6: susceptibility, ISO PMID:12618962
- mt-Nd1: ISO PMID:11022854; ISO PMID:11506395
- mt-Nd2: ISO PMID:10737123; ISO PMID:8723226
- mt-Nd3 (NADH dehydrogenase 3, mitochondrial): IMP PMID:21484267; ISO PMID:15975594; ISO PMID:21291942
- mt-Nd4: ISO PMID:10737123
- Mta1: ISO from CTD PMID:27044752
- Mthfr: ISO from CTD PMID:30726997
- Mtrr (5-methyltetrahydrofolate-homocysteine methyltransferase reductase): susceptibility, ISO PMID:21070756
- Nanog: treatment, ISO PMID:24954161
- Nat2: susceptibility, ISO PMID:9343502
- Ncapg2: ISO from CTD PMID:25475535
- Ndufa13: ISO PMID:26605748
- Ndufb8: ISO PMID:26605748
- Ndufs1: onset, ISO PMID:21196577
- Ndufs4 (NADH:ubiquinone oxidoreductase subunit S4): ISO PMID:21383081
- Ndufv2: susceptibility, ISO PMID:9570948
- Nectin2: ISO from CTD PMID:25475535
- Nedd8 (NEDD8 ubiquitin like modifier): ISO PMID:12533840
- Nefl: ISO PMID:29391125
- Ngf: ISO from CTD PMID:19276553
- Ngfr: ISO PMID:8347330
- Nos1 (nitric oxide synthase 1): ISO PMID:11020342; ISO PMID:11809160; ISO from CTD PMID:26383258
- Nos2: ISO PMID:21970803
- Nox1: ameliorates, IMP PMID:23077033
- Np4 (defensin NP-4 precursor): ISO from CTD PMID:25475535
- Nqo1: ISO from CTD PMID:17188257
- Nqo2: susceptibility, ISO PMID:18314446
- Nr4a1: treatment, IMP PMID:29530712
- Nr4a1m1Mcwi: treatment, IMP PMID:29530712
- Nr4a2: ISO PMID:11914402; ISS from MouseDO
- Ntsr1: ISO PMID:7700529
- Ogg1: ISO PMID:15841414
- Optn: IEP PMID:27473339
- Park7: IMP PMID:24157858; ISO from CTD PMID:15784737; ISO PMID:23766857 | onset, ISO PMID:12851414
- Park7<em1Sage>: IMP PMID:24157858
- Parp1: susceptibility, ISO PMID:17362997
- Penk: IEP PMID:11501038
- Phactr2: ISO PMID:19429005
- Pink1: IMP PMID:24157858; IMP PMID:25421206; ISO from CTD PMID:17010972; 2 more
- Pink1<em1Sage>: IMP PMID:24157858; IMP PMID:25421206
- Pitx3: ISS from MouseDO | model, ISO PMID:18573342
- Pla2g6: ISO from ClinVar PMID:18414213 | onset, ISO PMID:20938027
- Plxna1: ISO from ClinVar PMID:25741868
- Polg: ISO PMID:15351195; ISO PMID:23865558 | onset, ISO PMID:16634032
- Ppargc1a (PPARG coactivator 1 alpha): ISO PMID:21376232; ISO from CTD PMID:30236862; ISS from MouseDO | onset, ISO PMID:21595954
- Ppp1r9b: IEP PMID:18372251
- Ppp2ca: ISO PMID:24395787
- Prkn: ISO from CTD PMID:12588799; ISO PMID:12629236; ISO PMID:20823226; 4 more | treatment, IDA PMID:28526446; ISO PMID:16914382; ISO PMID:28583715
- Ptgis: treatment, ISO PMID:23691265
- Ptn: treatment, IDA PMID:19615368
- Rab32: ISO from CTD PMID:38858457
- Rpl14: ISO from CTD PMID:18353766
- Rpl23a: ISO from CTD PMID:18353766
- Rpl6: ISO from CTD PMID:18353766
- Rps8 (ribosomal protein S8): ISO from CTD PMID:18353766
- RT1-Da: ISO from CTD PMID:20711177 | onset, ISO PMID:20711177
- RT1-Db1: ISO PMID:20462916
- S100b: ISO PMID:21725169
- Sdha: ISO PMID:26605748
- Septin14: susceptibility, ISO PMID:27115672
- Septin4: ISO PMID:12695511
- Serpinf1: severity, ISO PMID:31593110
- Slc11a2: ISO PMID:19011085; ISO PMID:21777657
- Slc18a2: IEP PMID:21291984; IMP PMID:16269145; ISO PMID:11463816; 2 more | resistance, ISO PMID:16339215
- Slc30a10 (solute carrier family 30, member 10): ISO from CTD PMID:25149416
- Slc38a2 (solute carrier family 38, member 2): ISO from CTD PMID:35728354
- Slc6a3: ISO from CTD PMID:16112329
- Snca: IDA PMID:12122208; ISO PMID:10651022; ISO PMID:10678833; 13 more
- Sncaip: ISO from ClinVar PMID:25741868
- Sncb: ISO PMID:10557341 | onset, ISO PMID:17556099
- Sncg: ISO PMID:10557341
- Sod1 (superoxide dismutase 1): ISO from CTD PMID:16353238 | treatment, ISO PMID:16353238
- Sod2: ISO from CTD PMID:17188257 | susceptibility, ISO PMID:11161607
- Srrm2: ISO PMID:20161708
- Synj1: ISO PMID:25639775
- Taldo1: ISO from CTD PMID:23233872
- Tardbp: ISO PMID:20551689; ISO PMID:21667065
- Tbp: ISO from ClinVar PMID:24033266
- Tcn2: ISO PMID:20027219
- Tfam: ISS from MouseDO | susceptibility, ISO PMID:19925850
- Tgm6: ISO from ClinVar PMID:22162184
- Th: IEP PMID:21376343; IEP PMID:33571554; IMP PMID:2573072; 4 more
- Tmem230: ISO from CTD PMID:27270108
- Tnf: ISO from CTD PMID:21318773
- Tnfrsf1b: ISO PMID:19780901
- Tnk2: ISO from ClinVar PMID:23686771
- Tnr: ISO from ClinVar PMID:26122175
- Trpm2: ISO from CTD PMID:27957685
- Vdac1: ISO PMID:24825319
- Vdr: onset, ISO PMID:21309754
- Vip: ISO PMID:19476518
- Vps13c: ISO from ClinVar PMID:25741868
- Vps35: ISO from CTD PMID:25149416; ISO PMID:25639775; ISO PMID:25701813; 3 more

Genes annotated directly: ISS from MouseDO (9):
- Kcnn2 (potassium calcium-activated channel subfamily N member 2)
- Rrn3 (RNA polymerase I transcription factor RRN3)
- Cox10 (cytochrome c oxidase assembly factor heme A:farnesyltransferase COX10)
- Twnk (twinkle mtDNA helicase)
- Atg7 (autophagy related 7)
- Minar2 (membrane integral NOTCH2 associated receptor 2)
- Spr (sepiapterin reductase)
- Adcy5 (adenylate cyclase 5)
- Adh7 (alcohol dehydrogenase 7 (class IV), mu or sigma polypeptide)

Shown not to apply (17):
- Gba1 : no association, ISO PMID:19945510
- Gstm1 : no association, ISO PMID:10534244
- Pla2g6 : no association, ISO PMID:21368765
- Lrrk2 : no association, ISO PMID:21483109
- Cyp1a1 : no association, ISO PMID:11484167; ISO PMID:11793160
- Bdnf : no association, ISO PMID:16565926
- mt-Nd1 : no association, ISO PMID:16784756
- Grk5 : no association, ISO PMID:21184589
- Cck : no association, ISO PMID:10668930
- Hnmt : no association, ISO PMID:19773194
- Tfam : no association, ISO PMID:17537576; ISO PMID:18248889
- Parp1 : no association, ISO PMID:21767974
- Akt1 : no association, ISO PMID:21741444
- Ephx1 : no association, ISO PMID:11692079
- Grn : no association, ISO PMID:19473366
- Ephx2 (epoxide hydrolase 2): no association, ISO PMID:11692079
- Htra2 : no association, ISO PMID:18364387

Further genes annotated to more specific terms (25):
Spg11 Gamt Slc39a14 Chchd2 mt-Nd5 Chchd2l2 Ptpa Podxl Mtfp1 Wars2 Eif4g1 Fmc1 Dnajb6 Vwa8 Tuba8 mt-Nd6 Gata1 Trpm7 Uchl1 Atxn3 Psap Gjb3 Gigyf2 Cacna1g Gatad2b

Identifier: DOID:14330
Synonyms: idiopathic Parkinson's disease; idiopathic Parkinson disease; Lewy Body Parkinson's Disease; Lewy Body Parkinson Disease; Paralysis Agitans; Parkinson disease
Parent terms: is a synucleinopathy; is a Parkinsonism
Child terms with annotated genes: late onset Parkinson's disease (24); early-onset Parkinson's disease (19); dopamine transporter deficiency syndrome (5); mitochondrial Parkinson's disease (4); amyotrophic lateral sclerosis-parkinsonism/dementia complex 1 (1); Parkinson's Disease 12 (1); Parkinson's Disease 13 (1); Parkinson's Disease 5 (3); Parkinson's Disease 26 (1); Parkinson's Disease 11 (1); Progressive Supranuclear Palsy Atypical (1)
